Scleroderma
Homo sapiens, Enrichr library GeDiPNet 2023

Set type: genes associated with a disease
Resource: http://gedipnet.bicnirrh.res.in/

Genes (98):
- WRN (WRN RecQ like helicase)
- ZC3H10 (zinc finger CCCH-type containing 10)
- PAH (phenylalanine hydroxylase)
- HLA-DRA (major histocompatibility complex, class II, DR alpha)
- STAT4 (signal transducer and activator of transcription 4)
- IL12RB2 (interleukin 12 receptor subunit beta 2)
- AGER (advanced glycosylation end-product specific receptor)
- HSPA1L (heat shock protein family A (Hsp70) member 1 like)
- CSF3 (colony stimulating factor 3)
- HLA-DRB1 (major histocompatibility complex, class II, DR beta 1)
- HFE (homeostatic iron regulator)
- MSH5 (mutS homolog 5)
- AP4B1-AS1 (AP4B1 antisense RNA 1)
- ANKS1A (ankyrin repeat and sterile alpha motif domain containing 1A)
- PTPN11 (protein tyrosine phosphatase non-receptor type 11)
- TNPO3 (transportin 3)
- PHRF1 (PHD and ring finger domains 1)
- AVEN (apoptosis and caspase activation inhibitor)
- NUP85 (nucleoporin 85)
- CDHR5 (cadherin related family member 5)
- NOTCH4 (notch receptor 4)
- HDAC5 (histone deacetylase 5)
- SOX5 (SRY-box transcription factor 5)
- MUC22 (mucin 22)
- UROS (uroporphyrinogen III synthase)
- RHOB (ras homolog family member B)
- TYK2 (tyrosine kinase 2)
- LINC01500 (long independently transcribed non-coding RNA 1500)
- PTPN22 (protein tyrosine phosphatase non-receptor type 22)
- LINC01924 (long independently transcribed non-coding RNA 1924)
- IL12A-AS1 (IL12A antisense RNA 1)
- CD247 (CD247 molecule)
- ACTA2 (actin alpha 2, smooth muscle)
- TNXB (tenascin XB)
- GSDMA (gasdermin A)
- KIAA0319L (KIAA0319 like)
- DNASE1L3 (deoxyribonuclease 1L3)
- HLA-DPA1 (major histocompatibility complex, class II, DP alpha 1)
- CLCNKB (chloride voltage-gated channel Kb)
- ARHGAP31 (Rho GTPase activating protein 31)
- IKZF2 (IKAROS family zinc finger 2)
- CCR6 (C-C motif chemokine receptor 6)
- SLC29A3 (solute carrier family 29 member 3)
- ATG5 (autophagy related 5)
- HLA-DQB1 (major histocompatibility complex, class II, DQ beta 1)
- CSK (C-terminal Src kinase)
- TPI1P2 (triosephosphate isomerase 1 pseudogene 2)
- WHR1 (winged helix repair factor 1)
- NAB1 (NGFI-A binding protein 1)
- UROD (uroporphyrinogen decarboxylase)
- GRB10 (growth factor receptor bound protein 10)
- PSORS1C1 (psoriasis susceptibility 1 candidate 1)
- XYLT2 (xylosyltransferase 2)
- BLK (BLK proto-oncogene, Src family tyrosine kinase)
- LRMDA (leucine rich melanocyte differentiation associated)
- IL12RB1 (interleukin 12 receptor subunit beta 1)
- JAZF1 (JAZF zinc finger 1)
- FSTL1 (follistatin like 1)
- IRF5 (interferon regulatory factor 5)
- DGKQ (diacylglycerol kinase theta)
- LMNA (lamin A/C)
- S1PR5 (sphingosine-1-phosphate receptor 5)
- ESYT1 (extended synaptotagmin 1)
- NFKB1 (nuclear factor kappa B subunit 1)
- TNFAIP3 (TNF alpha induced protein 3)
- CHRM5 (cholinergic receptor muscarinic 5)
- LBR (lamin B receptor)
- CAV1 (caveolin 1)
- TNF (tumor necrosis factor)
- CCN2 (cellular communication network factor 2)
- PHF21A (PHD finger protein 21A)
- HLA-DPA2 (major histocompatibility complex, class II, DP alpha 2 (pseudogene))
- TNIP1 (TNFAIP3 interacting protein 1)
- SMG7 (SMG7 nonsense mediated mRNA decay factor)
- CYP21A2 (cytochrome P450 family 21 subfamily A member 2)
- PXK (PX domain containing serine/threonine kinase like)
- SIRT1 (sirtuin 1)
- PRR12 (proline rich 12)
- CCN1 (cellular communication network factor 1)
- LEMD3 (LEM domain containing 3)
- NECTIN2 (nectin cell adhesion molecule 2)
- SLC12A3 (solute carrier family 12 member 3)
- SIRT7 (sirtuin 7)
- GSDMB (gasdermin B)
- MSH5-SAPCD1 (MSH5-SAPCD1 readthrough (NMD candidate))
- ITGAM (integrin subunit alpha M)
- POLD1 (DNA polymerase delta 1, catalytic subunit)
- TLR1 (toll like receptor 1)
- SAMD9L (sterile alpha motif domain containing 9 like)
- HLA-DPB1 (major histocompatibility complex, class II, DP beta 1)
- COL1A2 (collagen type I alpha 2 chain)
- GRB2 (growth factor receptor bound protein 2)
- NCF2 (neutrophil cytosolic factor 2)
- PSORS1C2 (psoriasis susceptibility 1 candidate 2)
- DDX6 (DEAD-box helicase 6)
- HLA-DQB2 (major histocompatibility complex, class II, DQ beta 2)
- VAC14 (VAC14 component of PIKFYVE complex)
- LINC00305 (long independently transcribed non-coding RNA 305)
